GO term: sebum secreting cell proliferation
Species: Mus musculus
Database: Gene Ontology annotations
Description: The multiplication or reproduction of sebocytes by cell division, resulting in the expansion of their population. A sebocyte is an epithelial cell that makes up the sebaceous glands, and secrete sebum.
Identifier: GO:1990654
Parent terms: is a epithelial cell proliferation
Aspect: biological process
Evidence codes: IDA direct assay

Genes annotated directly (1):
- Prdm1 (PR domain containing 1, with ZNF domain): acts upstream of or within, IDA PMID:16901790
